# HOXB4 (homeobox B4)

Organism: Homo sapiens
Source: ChEA3 tissue library, fibroblast
Content: genes co-expressed with the factor in samples of this tissue

Co-expressed genes (300):
HOXB3, TRIL, SLC23A2, DLX1, CYP26A1, AC009014.3, DUSP26, LRP1B, NCAM1, PTPRT, CLCN4, CRY2, KRTAP5-2, TMEM100, GAP43, APBB1, KALRN, SLC22A17, BRINP1, GPR149, KIF1B, FOXK1, CALB2, ATP2B3, RIMBP2,
ATRNL1, NBL1, ATP9A, RAX, CHST11, SNPH, HERC1, DOCK3, CPE, KIAA0513, SBF1, ANK2, AEN, FAM168A, MAPK8IP3, AC012078.2, DLX2, ITPR1, ASCL5, FZD1, NCDN, LMO1, AKAP8L, SCG2, MAP3K10,
SLAIN1, EGF, PSD, CNTN6, HR, CYFIP2, DTX3, MTCL3, HOXB8, FAM53B, BRSK1, ARHGEF12, NRSN1, GTF3C1, GDF11, FOXO6, KDM5C, EPHB2, PCNX1, TTBK1, ADGRB3, BIRC6, NCOA1, HECTD4, CPNE4,
IRF2BP1, EN1, DUSP8, SPTAN1, TMOD2, RALGDS, MYO1B, SESN3, CLTC, SLC7A14, SPTBN1, NCAM2, CEP85L, SCAMP5, GOLGA2P7, KIF5C, CAMK4, LENEP, FAM171A2, DCAF8, CTNNB1, SLC8A3, BRINP3, CHRNB2, PITPNM2,
ZNF776, CHD4, KRT8P46, DDX24, DYNC1I1, HOXB2, ADGRB2, RNF40, CACNA1I, DOK6, SNAP25, KIDINS220, FAT1, GPC5, SLC35D3, SYNE1, UBC, THRA, UBR5, CLASP2, FBXO21, THSD7A, FBLL1, MATCAP1, COL25A1,
BMF, MCC, ATP6V0E2, TAOK2, ZSWIM8, ZFTA, GTPBP1, NR3C2, SBF2, ADD1, ROBO1, AMBRA1, PIK3R1, PLCG2, FKBP8, POU2AF3, PODXL2, ZBTB18, CHD8, ZNF646, ZNF609, DCLK1, SUSD4, KBTBD11, XPR1,
ZZEF1, SYT11, RIMS1, NRXN2, FBXW7, PRSS12, ABCD2, BLTP1, KCNA5, NCS1, KLC1, NR1D1, EFNA3, SUPT5H, BBC3, RRAGD, CSPG4P10, PPEF2, INSYN1, RPL15P4, YPEL4, RARB, MFN2, ZBTB4, MYT1L,
ATP6V0A1, AFF4, DLG2, ADGRL3, ZDHHC11B, WDR82, TANC1, HECTD1, LRRC4B, AC009336.19, AREL1, TMCC2, PBXIP1, LNX1, TBC1D9, PNOC, STMN4, DDX6, ZFAT, ENC1, GPR162, NBAS, GPR151, LDB1, EIF4H,
GAK, DYNC1H1, PPP1R37, SPG11, PITPNM1, BRINP2, BEGAIN, KCNJ4, RC3H2, VPS13D, GBF1, PFKM, CYP26B1, INSM2, OGDHL, ABHD8, ITM2A, SMIM10L2B, IGFBP2, RP11-814E24.1, SLC4A10, NEFL, SUGP2, SCD5, MTOR,
SCRT1, WDFY3, PPM1L, TENM3, BCL2L1, TSPYL4, PLEKHH3, SMARCC2, TMEM132A, CA11, RP11-346J10.2, RRM2B, ZNF274, FLYWCH1, OR11M1P, ATP6V1G2, RP11-3L10.2, ZNF316, TRIM9, SNAP91, FBXO10, GDI1, CALM3, MAPK8IP1, KRTAP5-1,
CLPB, GPD1L, AMFR, ACAP3, RABEP1, IGFALS, ENHO, CIMAP1A, HLF, WDR38, ZFTRAF1, HLA-A, ASPNAT, CADM4, RLIM, GNG2, RXFP4, KIAA0319L, FAM168B, ATF4, CCNL2P1, TUB, LRP3, SYNPR, PPARGC1A,
CSPG4P11, SMCR8, PIP4K2B, FBXL21P, NCKAP1, AP1G1, TET2, SF3B1, FAT4, CNTN5, PRRC2B, TRIM3, MTMR3, PPP1R1B, CYP26C1, FRZB, BRD2, ASTN1, YWHAG, PRDM8, POU2AF2, HOXC8, APC, WRNIP1, AVL9
